Organism: Macaca mulatta
Source: Gene Ontology annotations
Aspect: biological process
Evidence codes: IEA electronic annotation

Genes annotated directly (1):
- CD274 (CD274 molecule): involved in, IEA

GO term: positive regulation of activated CD8-positive, alpha-beta T cell apoptotic process
Any process that activates or increases the frequency, rate or extent of activated CD8-positive, alpha-beta T cell apoptotic process.
Identifier: GO:1905404
Synonyms: positive regulation of activated CD8-positive, alpha-beta T lymphocyte apoptotic process; positive regulation of activated CD8-positive, alpha-beta T-cell apoptotic process; positive regulation of activated CD8-positive, alpha-beta T-lymphocyte apoptotic process; up regulation of activated CD8-positive, alpha-beta T cell apoptotic process; up regulation of activated CD8-positive, alpha-beta T lymphocyte apoptotic process; up regulation of activated CD8-positive, alpha-beta T-cell apoptotic process
Parent terms: is a positive regulation of T cell apoptotic process; is a regulation of activated CD8-positive, alpha-beta T cell apoptotic process
Regulates: positively regulates activated CD8-positive, alpha-beta T cell apoptotic process
